Phenotype: gut
Species: Drosophila melanogaster
Database: FlyBase phenotype annotations (phenotypic class, or the anatomical structure affected)
Description: Structure consisting of a simple epithelium surrounded by visceral muscles, nerves and tracheae. The gut is divided into foregut, midgut and hindgut regions, based on developmental origin.
Identifier: FBbt:00047143
Parent terms: is a multi-tissue structure; part of alimentary canal
Child terms with annotated genes: embryonic/larval gut (187); adult gut (158); gut epithelium (127); gut section (460)
Further genes annotated only to more specific terms: 470

Genes whose perturbation gives this phenotype (2):
- Tango5 (Transport and Golgi organization 5): Tango5<Δ> (prepupal stage, somatic clone) PMID:34019822
- Vps13D (Vacuolar protein sorting 13D): Vps13D<ΔUBA> (prepupal stage) PMID:34019822
